# TG(20:3(5Z,8Z,11Z)/18:4(6Z,9Z,12Z,15Z)/20:3(5Z,8Z,11Z))

Organism: Homo sapiens
Source: Harmonizome dataset HMDB Metabolites of Enzymes
Set type: metabolite
Association: protein-metabolite associations by manual literature curation
Measurement: association by literature curation

Genes (34):
LIPE LIPG APOC3 CEL CPT1B DGAT1 APOA1 MTTP CES1 APOA4 PNLIPRP2 PLB1 MGLL MOGAT3 APOB LIPA MOGAT1 DGAT2 P4HB MOGAT2 CD36 PNPLA4 CPT1A APOE PNLIP
SLC27A1 CPT2 PNPLA3 PNLIPRP1 LIPC APOA5 LIPF CETP LPL

Link: http://www.hmdb.ca/metabolites/HMDB51301
